Gene list: LINC02636
Species: Homo sapiens
Database: Enrichr library lncHUB lncRNA Co-Expression
Set type: genes whose expression correlates most with the named gene across public RNA-seq samples
Resource: https://amp.pharm.mssm.edu/lnchub/

Genes (100):
ADGRB3, ADGRL1, AP3B2, APBA2, APBB1, APC2, ARHGDIG, ASIC3, ATAT1, ATP6V1G2, B4GAT1, BRSK1, BRSK2, CACNG7, CADM2, CARMIL3, CEND1, CLASP2, CLIP3, CPT1C, CRTC1, DDX25, DLG4, DNM3, DPP6,
DPYSL4, ELAVL3, FAM13C, FBLL1, FBXO44, FSD1, GDI1, GNAO1, GPR162, GPR173, GRIK4, ICA1L, JAKMIP3, JPH3, JPH4, KCNB1, KCNQ2, KIF1A, KIF3A, LASP1NB, LCNL1, LHFPL4, LRRC4B, MAPK8IP1, MAST1,
MORN4, NALCN, NAP1L3, NCAM1, NKAIN4, NLGN2, NOVA2, NYAP1, PCBP4, PCDH15, PDZD4, PEA15, PHYHIPL, PIANP, PNMA1, POU6F1, PPP1R3F, PRRT1, PRRT2, PWWP3A, RAB39B, RASL10A, REEP2, RGS11, RIC3,
RNF112, RUFY3, RUNDC3A, SALL2, SCAMP5, SERP2, SHISA7, SLC22A17, SLC25A27, SMIM45, SNAP91, SRGAP3, SV2A, TCEAL2, THRA, TLCD3B, TMEM59L, TNPO2, TSPAN7, TTBK1, UNC80, USP11, YPEL4, ZNF25, ZNF425
